GO term: L-lysine catabolic process
Species: Escherichia coli K-12
Database: Gene Ontology annotations
Description: The chemical reactions and pathways resulting in the breakdown of L-lysine.
Identifier: GO:0019477
Synonyms: L-lysine breakdown; L-lysine catabolism; L-lysine degradation
Parent terms: is a amino acid catabolic process; is a proteinogenic amino acid catabolic process
Aspect: biological process
Evidence codes: IDA direct assay; IEA electronic annotation

Genes annotated directly (4):
- glaH (glutarate dioxygenase GlaH): acts upstream of or within, IDA PMID:30498244 | involved in, IDA PMID:30498244; IEA
- lhgD (L-2-hydroxyglutarate dehydrogenase): involved in, IEA
- patA (putrescine aminotransferase): involved in, IEA
- patD (gamma-aminobutyraldehyde dehydrogenase): involved in, IEA
